Organism: Homo sapiens
Source: Enrichr library Rare Diseases AutoRIF Gene Lists
Set type: genes associated with a disease
Resource: https://amp.pharm.mssm.edu/geneshot/

Genes (164):
ABL1, ABO, ADA, ADAMTS13, ADAR, AFP, AGA, ALB, AMH, APC, APOA1, APP, ARHGEF1, ASL, AUH, BAD, BAX, BCAM, BCR, BTC, C2, C3, C5, CAD, CALR,
CAPS, CCN2, CD14, CD177, CD24, CD248, CD33, CD34, CD4, CD46, CD55, CD59, CEACAM5, CEL, CFH, CIC, CIT, CLC, CLCN5, COIL, CRB3, CRP, CYP1A2, CYP2A6, CYP2C9,
CYP3A4, DAO, DBI, DCD, DMD, DSE, DST, ECD, EPO, ERAS, EVL, F2, F3, F5, FAP, FAS, FDPS, FGF2, FIP1L1, FRY, FURIN, G6PD, GAA, GAL, GALM,
GAN, GFI1B, GLA, GPI, GRP, HAL, HBB, HBD, HCCS, HGF, HIF1A, HLA-B, HNF4A, HP, IAPP, ICAM1, IDE, IGFBP3, IL10, IL6ST, ITCH, JAK2, KDR, KERA, KIT,
KRT7, KY, LARS1, MAG, MAK, MAL, MARCO, MARS1, MECP2, MEFV, MIP, MKI67, MPL, MSN, MTHFR, MTOR, MYC, NMS, NOS2, NOS3, NOTO, NPS, PCNA, PDGFRA, PDGFRB,
PGF, PGP, PHB1, PIP, PKD2, PKHD1, POLE, RAN, RELA, REN, SCT, SERPINE1, SKI, SLA, SMS, SRI, SRL, SRM, STRADA, TANK, TEC, TES, TET2, TF, TFPI,
TG, THBS1, TLE5, TLR7, TNF, TP53, TRIO, TTPA, TTR, VEGFA, VIP, VKORC1, VWF, XG

Gene set: Budd-Chiari syndrome
